Organism: Drosophila melanogaster
Source: Gene Ontology annotations
Aspect: biological process
Evidence codes: IEA electronic annotation

Genes annotated directly (1):
- dUTPase (Deoxyuridine triphosphatase): involved in, IEA

Further genes annotated to more specific terms (2):
- Ts (Thymidylate synthase)
- CG6951 (uncharacterized protein)

GO term: pyrimidine deoxyribonucleoside monophosphate biosynthetic process
The chemical reactions and pathways resulting in the formation of pyrimidine deoxynucleoside monophosphate, a compound consisting of a pyrimidine base linked to a deoxyribose sugar esterified with phosphate on the sugar.
Identifier: GO:0009177
Synonyms: pyrimidine deoxyribonucleoside monophosphate anabolism; pyrimidine deoxyribonucleoside monophosphate biosynthesis; pyrimidine deoxyribonucleoside monophosphate formation; pyrimidine deoxyribonucleoside monophosphate synthesis
Parent terms: is a pyrimidine nucleoside monophosphate biosynthetic process; is a deoxyribonucleoside monophosphate biosynthetic process; is a pyrimidine deoxyribonucleoside monophosphate metabolic process
Child terms with annotated genes: dUMP biosynthetic process (2); dTMP biosynthetic process (2)
